ion channel inhibitor activity
Caenorhabditis elegans, Gene Ontology annotations

Binds to and stops, prevents, or reduces the activity of an ion channel.

Identifier: GO:0008200
Parent terms: is a channel inhibitor activity; is a ion channel regulator activity
Child terms with annotated genes: calcium channel inhibitor activity (2); potassium channel inhibitor activity (1); sodium channel inhibitor activity (1)
Aspect: molecular function
Evidence codes: IBA biological aspect of ancestor

Genes annotated directly: enables, IBA (6):
unc-24 mec-2 sto-1 sto-6 unc-1 sto-4

Further genes annotated to more specific terms (4):
inx-19, nsy-4, wnk-1, Y92H12A.2
